# GSC (goosecoid homeobox)

Organism: Homo sapiens
Source: ChEA3 tissue library, endocrine glands
Content: genes co-expressed with the factor in samples of this tissue

Co-expressed genes (300):
DIPK1C, TMPRSS5, TGM7, ZNRF2P3, SOX21, FXYD1, FXYD3, PPDPFL, ROPN1, BPIFA4P, TMPRSS11E, HNRNPCL3, BCRP8, AC003002.4, AC067940.1, GTF2F2P2, PITX2, SAXO1, GNAT2, CYCSP26, SETP3, ANKRD34C, OR10AE3P, TRAV10, CRCT1,
RP11-554D15.2, CH17-124M20.1, MYADML2, HNRNPCL4, SGCG, TLK1P1, TRBV10-3, LRRC53, SUPT20HL1, AC026954.6, RP11-720N19.1, FAM74A3, AC011295.1, APOA5, LONRF2P2, RP11-54F2.1, RP11-259G18.1, CLCA1, OR2K2, H2AC10P, KLF1, DEFA4, HRCT1, AL022578.1, FCF1P1,
MAB21L1, PXT1, RP11-311D14.1, RP11-382B18.3, APOA4, RP11-475E11.9, RP11-797J4.1, RP4-614C10.1, ZNF324B, AC005077.8, HDC, HMGB3P22, CERS3, KLHL38, SOX3, RP11-573M3.3, FBXO39, RP11-336N8.3, PMS2P7, WNT2, TREHP1, SMR3B, RP11-343C2.10, FOXA1, PCDHB6,
NKX2-3, SOX2, HSD11B1, TNMD, ANKRD34A, RP11-90E9.1, RPL12P2, CAPNS2, BTBD10P2, C12orf42, SOX10, RBM14-RBM4, CLC, LOC100421166, AC004076.9, MYPN, SDR16C5, RP4-791K14.2, SMPX, CTD-2006C1.13, RP11-211G3.2, ASPN, VN1R83P, LNP1, HOXA13,
ENPP7P2, ADRB2, RNF39, LRRC14B, PACSIN1, AC008268.2, BNIP3P39, PCARE, AC003002.6, TRAV26-2, SUMO2P17, TRIM80P, TULP1, H3C6, TRAV4, H3-7, KRT6B, RFESD, UCP3, PAX7, H2BC20P, CTD-3222D19.2, ABRA, C2CD4B, RP11-540D14.8,
SLC26A3, RPS6P7, U91328.2, ASB2, CAV3, AC008694.3, AC092570.3, PI16, ANKRD2, HES1, SALL4P7, CTD-2224J9.8, ANKRD36BP1, SPRR3, ITPRID1, RP11-195F19.5, PMS2P2, RP11-3K24.3, CDC42P1, PMS2CL, LIN28AP1, MTCO1P48, CRYBB3, ELF5, AL590762.11,
ADGRF3, ADRB1, SEPTIN7P9, APOBEC2, NPPC, PACSIN3, RP11-578F21.1, CAPN6, CACNG1, MEOX2, SMTNL2, FP325317.1, NANOGNBP2, CIMAP1A, MUC7, RAB4B-EGLN2, ZBED8, UBTFL8, RTL1, ANKRD35, PON3, SLU7, CILP, BEST3, CHRNG,
CH17-270A2.2, NTF4, ZGPAT, H3C11, KERA, ITM2A, CTD-2554C21.1, SLC39A2, PKDREJ, PDE4D, RTL3, EGFLAM, SDR42E2, DNAJB4, MFSD8, C6orf52, ADCYAP1, MESTP1, CSF3, AC069368.3, NPM1P24, AC099535.4, TFAP2B, C19orf81, PMS2P1,
MYOZ2, DBP, RP11-268I9.1, ANGPTL7, ABCB5, MFAP5, WRAP53, H2BC16P, MAGED4, ASB5, HSD3BP5, KLF9, H2AC12, NAP1L1P2, ICOS, TRIM13, PRPF3, TCF15, STAP1, LMOD2, RP11-723O4.6, HELQ, ZIC4, ING1, RBFOX1,
H4C16, CCR10, RP11-383G6.4, CLDN8, WBP1, CLDND2, USP43, TRAF6, OLFM4, CDH15, RP11-210N13.1, CITED4, RP11-763B22.7, PPM1B, NPM1P14, HCRTR1, ZNF750, MEDAG, HNRNPA1P69, IL32, RPS2P45, TPSAB1, TRAT1, HEY1, DOK7,
AL358113.1, MLIP, ATF1, CCT6B, PRRX1, CABCOCO1, AC018755.18, SNHG33, TUBA5P, EIF1AX, PPP1R3D, F2, CTC-441N14.4, LRRC26, ZNF8-ERVK3-1, EAPP, LPAR6, ITPKB, PERM1, ZC3H11B, CEP83, METTL1, DNAJB12, ALDOB, H2BC21,
TMEM121B, H2BC7, TBC1D23, MFRP, RHOJ, SLC10A1, CCNK, PUS1, CHEK2P2, ERG, FRY, C17orf107, ATG13, MN1, HNRNPA1P27, RP11-849F2.7, ARHGAP11B, DEPP1, POU2F3, C12orf57, SEMA6C, ZNF474, BMP4, RPL32P3, ATP6V1B1
